Organism: Homo sapiens
Source: Harmonizome dataset DisGeNET Gene-Disease Associations
Set type: disease
Association: gene-disease associations curated from genetic association studies
Measurement: genetic association by data aggregation from genome-wide association and other genetic association studies

Genes (32):
AKT1, ALK, ARID1A, AURKA, AURKB, BIRC5, CTNNB1, DICER1, EGFR, ERBB2, ESR1, FBXW7, FLOT2, FSCN1, IGF2, L1CAM, NES, PIK3CA, POLE, PPP1R2C, RACGAP1, SMAD2, SMUG1, SNAI2, SOX4,
SOX9, STAT3, TGFB1, TP53, TWIST1, UBB, XRCC2

Set: Uterine Corpus Carcinosarcoma
Link: https://www.disgenet.org/browser/0/1/0/C1704376
